Organism: Homo sapiens
Source: Enrichr library BioPlex 2017
Set type: proteins that physically interact with the named protein or belong to its complex
Resource: http://bioplex.hms.harvard.edu/

Genes (17):
ADGRE5, ASGR2, DLK2, GDPD5, GPM6A, IL13RA2, IL9R, IPPK, KLRG2, LPAR1, PCDHAC2, SLC1A5, SLC34A2, SPINT2, TPCN2, UPK1A, ZNRF4

Gene set: ZDHHC18
